PD046544
Homo sapiens, Probes & Drugs

Targets (14):
- HTR1A (5-hydroxytryptamine receptor 1A): biochemical pActivity 5.93
- HTR1B (5-hydroxytryptamine receptor 1B): biochemical pActivity 5.93
- HTR1D (5-hydroxytryptamine receptor 1D): biochemical pActivity 5.93
- HTR1F (5-hydroxytryptamine receptor 1F): biochemical pActivity 5.93
- HTR2A (5-hydroxytryptamine receptor 2A): biochemical pActivity 5.93
- HTR2B (5-hydroxytryptamine receptor 2B): biochemical pActivity 5.93
- HTR2C (5-hydroxytryptamine receptor 2C): biochemical pActivity 5.93
- HTR3A (5-hydroxytryptamine receptor 3A): biochemical pActivity 5.93
- HTR3B (5-hydroxytryptamine receptor 3B): biochemical pActivity 5.93
- HTR4 (5-hydroxytryptamine receptor 4): biochemical pActivity 5.93
- HTR5A (5-hydroxytryptamine receptor 5A): biochemical pActivity 5.93
- HTR5BP (5-hydroxytryptamine receptor 5B, pseudogene): biochemical pActivity 5.93
- HTR6 (5-hydroxytryptamine receptor 6): biochemical pActivity 5.93
- HTR7 (5-hydroxytryptamine receptor 7): biochemical pActivity 5.93
